# GO0045184 establishment of protein localization

Organism: Homo sapiens
Source: miEAA, miRWalk GO mature

microRNAs (51):
- hsa-miR-18b-5p
- hsa-miR-7-5p
- hsa-miR-32-5p
- hsa-miR-19b-3p
- hsa-miR-23a-3p
- hsa-miR-361-5p
- hsa-miR-16-5p
- hsa-miR-222-3p
- hsa-miR-93-5p
- hsa-miR-935
- hsa-miR-145-5p
- hsa-miR-324-5p
- hsa-miR-100-5p
- hsa-miR-148b-3p
- hsa-miR-20a-5p
- hsa-miR-25-3p
- hsa-miR-1-3p
- hsa-miR-590-3p
- hsa-miR-605-5p
- hsa-miR-143-3p
- hsa-miR-196a-5p
- hsa-miR-221-3p
- hsa-miR-124-3p
- hsa-miR-200c-3p
- hsa-miR-193b-3p
- hsa-miR-92b-3p
- hsa-miR-3929
- hsa-miR-1296-5p
- hsa-miR-375-3p
- hsa-miR-296-3p
- hsa-miR-149-5p
- hsa-miR-21-5p
- hsa-miR-484
- hsa-miR-23b-3p
- hsa-miR-183-5p
- hsa-miR-504-5p
- hsa-miR-155-5p
- hsa-miR-615-3p
- hsa-miR-30a-5p
- hsa-miR-769-5p
- hsa-miR-10a-5p
- hsa-let-7b-5p
- hsa-miR-331-3p
- hsa-miR-378a-3p
- hsa-miR-92a-3p
- hsa-miR-34a-5p
- hsa-miR-26b-5p
- hsa-miR-335-5p
- hsa-miR-1301-3p
- hsa-miR-31-5p
- hsa-miR-361-3p
